GO term: maintenance of ER location
Species: Sus scrofa
Database: Gene Ontology annotations
Description: Any process in which the endoplasmic reticulum is maintained in a specific location within a cell and prevented from moving elsewhere.
Identifier: GO:0051685
Synonyms: maintenance of endoplasmic reticulum localization
Parent terms: is a endoplasmic reticulum localization; is a maintenance of organelle location
Aspect: biological process
Evidence codes: IBA biological aspect of ancestor; IEA electronic annotation

Genes annotated directly (1):
- POLR2M (RNA polymerase II subunit M): involved in, IBA; IEA
